# L-DOPA binding

Organism: Sus scrofa
Source: Gene Ontology annotations
Aspect: molecular function
Evidence codes: IBA biological aspect of ancestor; IEA electronic annotation

Binding to L-DOPA, the modified amino acid (2S)-2-amino-3-(3,4-dihydroxyphenyl)propanoic acid.

Genes annotated directly (2):
- F1SG22: enables, IEA; IBA
- A0A286ZZS9: enables, IEA; IBA

Identifier: GO:0072544
Parent terms: is a amino acid binding; is a carboxylic acid binding; is a modified amino acid binding
